Mesenchymal cell, Blood vessel
Homo sapiens, CellMarker 2.0

Cell Ontology: CL:0008019
Papers: Single-cell transcriptional profiling of human thymic stroma uncovers novel cellular heterogeneity in the thymic medulla. Nature communications 2021 (PMID 33597545)
Tissue: Blood vessel
Condition: normal

Marker genes (3):
- LAMA2 (laminin subunit alpha 2): experiment (PMID 33597545)
- LUM (lumican): experiment (PMID 33597545)
- PDGFRA (platelet derived growth factor receptor alpha): experiment (PMID 33597545)
